Organism: Gallus gallus
Source: Gene Ontology annotations
Aspect: biological process
Evidence codes: IEA electronic annotation

Genes annotated directly (1):
- HCN4 (hyperpolarization activated cyclic nucleotide gated potassium channel 4): involved in, IEA

Further genes annotated to more specific terms (1):
CACNA1D

GO term: SA node cell action potential
An action potential that occurs in a sinoatrial node cardiac muscle cell.
Identifier: GO:0086015
Synonyms: SA node cardiac muscle cell action potential; SAN cardiac muscle cell action potential; sinoatrial node cardiac muscle cell action potential
Parent terms: is a cardiac muscle cell action potential; part of SA node cell to atrial cardiac muscle cell signaling
Child terms with annotated genes: membrane depolarization during SA node cell action potential (2)
